Gene set: regulation of Notch signaling pathway (GO:0008593)
Species: Danio rerio
Database: FishEnrichr library GO Biological Process 2018
Set type: genes annotated to a Gene Ontology biological process

Genes (49):
- mib1 (MIB E3 ubiquitin protein ligase 1)
- ptbp1a (polypyrimidine tract binding protein 1a)
- poglut1 (protein O-glucosyltransferase 1)
- fezf2 (FEZ family zinc finger 2)
- mecom (MDS1 and EVI1 complex locus)
- appb (amyloid beta precursor protein b)
- chac1 (ChaC glutathione specific gamma-glutamylcyclotransferase 1)
- gpr183a (G protein-coupled receptor 183a)
- prss23 (serine protease 23)
- nlk1 (nemo-like kinase, type 1)
- uxt (ubiquitously-expressed, prefoldin-like chaperone)
- bbs4 (Bardet-Biedl syndrome 4)
- thsd7aa (thrombospondin, type I, domain containing 7Aa)
- numbl (NUMB like endocytic adaptor protein)
- cad (carbamoyl-phosphate synthetase 2, aspartate transcarbamylase, and dihydroorotase)
- angptl1a (angiopoietin like 1a)
- rfng (RFNG O-fucosylpeptide 3-beta-N-acetylglucosaminyltransferase)
- LOC799194
- epb41l5 (erythrocyte membrane protein band 4.1 like 5)
- tcima (transcriptional and immune response regulator a)
- crb2a (crumbs cell polarity complex component 2a)
- neurod1 (neuronal differentiation 1)
- mfng (MFNG O-fucosylpeptide 3-beta-N-acetylglucosaminyltransferase)
- asb11 (ankyrin repeat and SOCS box containing 11)
- egfl6 (EGF like domain multiple 6)
- llgl2 (LLGL scribble cell polarity complex component 2)
- pappa2 (pappalysin 2)
- foxc1a (forkhead box C1a)
- chsy1 (chondroitin sulfate synthase 1)
- tspan5b (tetraspanin 5b)
- id2a (inhibitor of DNA binding 2a)
- llgl1 (LLGL scribble cell polarity complex component 1)
- arl6 (ARF like GTPase 6)
- bbs1 (Bardet-Biedl syndrome 1)
- tspan5a (tetraspanin 5a)
- bmp2k (BMP2 inducible kinase)
- dla (deltaA)
- nedd4a (NEDD4 E3 ubiquitin protein ligase a)
- ythdf2 (YTH N6-methyladenosine RNA binding protein F2)
- arrb1 (arrestin, beta 1)
- rmp64 (ribonuclease MRP subunit p64)
- nrarpb (NOTCH regulated ankyrin repeat protein b)
- angptl2b (angiopoietin like 2b)
- dlk2 (delta like non-canonical Notch ligand 2)
- nrarpa (NOTCH regulated ankyrin repeat protein a)
- bloc1s2 (biogenesis of lysosomal organelles complex 1 subunit 2)
- lfng (LFNG O-fucosylpeptide 3-beta-N-acetylglucosaminyltransferase)
- mettl3 (methyltransferase like 3)
- fbxw7 (F-box and WD repeat domain containing 7)
